ST18 (ST18 C2H2C-type zinc finger transcription factor)
Homo sapiens, ChEA3 tissue library, prostate

Content: genes co-expressed with the factor in samples of this tissue

Co-expressed genes (299):
ITIH1, CRP, TFAP2B, FGG, HP, ALDOB, AHSG, F9, FGB, LBP, FGA, F2, TAT, RP11-16E18.1, RBP4, TF, ITIH3, FGL1, CPB2, VTN, PCK1, SCRT1, APCS, IGFBP1, C9,
HAL, CDH17, CREB3L3, GC, PGGHG, ITIH2, BAAT, PLG, SERPINA1, C8A, ADGRG2, TM4SF4, KNG1, APOH, SLC22A7, ITIH4, SLC26A7, APOB, C3P1, BPIFA4P, SERPINC1, SI, APOA2, APOA4, AFM,
RP11-404G16.2, RP4-608O15.3, APOC3, SLC25A47, AMBP, APOC2, ACTL6B, RP11-771F20.1, MUC16, ZNF623, SNAP25, CYP8B1, HPX, HILPDA, SDS, FABP7, ANGPTL8, PAH, FABP1, CYP3A4, RP11-5A11.1, GYS2, APOA5, HAO1, SLCO1B1,
SLC2A2, RP11-5A11.2, CPLX2, STAC2, CYP2C8, NRBP2, PKHD1, CNTFR, CCDC74B, SCRT2, WDR97, C4BPA, G6PC1, CFHR2, ARHGAP39, PROC, RP11-690G19.4, OTC, RP11-191H23.1, APOC4-APOC2, SLCO5A1, MROH1, UNC13A, SYBU, FOXJ1,
ABCB4, TPD52, UGT1A3, AGXT, ASGR2, RUNDC3A, CCDC74A, LPA, AADAC, SERPINA6, MTSS1, ARG1, TFR2, OTUD6B, HRG, KIFC2, BPIFB2, FYTTD1P1, E2F5, GDAP1, DSCAM, CTNNA2, CFHR5, SCGB1D1, C8B,
SLC28A1, ORM2, HPD, KCNH6, INS-IGF2, SERPINA4, SGK2, TMEM179, SCGB1D2, PRODH2, C4B, AGT, PRKCG, AZIN1, TRAM1, LRRCC1, GFUS, CPS1, RIMS2, AR, PPP1R16A, MAT1A, IGHV3-22, SEZ6, ATP6V1C1,
PALM2AKAP2, SERPINA11, MTCL3, EMC2, PRAP1, NRBF2P1, PRLR, CCDC102B, PDIA2, LPL, MBL2, LRRC14, SAA4, CH507-152C13.3, OPLAH, BSN, STAU2, VGF, DNAI1, ASIC3, CADPS, VLDLR, SERPINF2, GAPDHP38, KIAA0319,
RP4-799G3.2, CP, SLC17A4, C4A, ADCK5, RNF139, C6, TM4SF5, CFC1, HSF1, KRT8P43, C3, GCGR, CXCL9, AKR1C4, ZC3H3, BMP10, CTNND2, RIMBP2, F11, MOGAT2, ACSBG1, ABCB11, PROX1, CEP44,
RP11-115P21.1, TTR, NOS1AP, SLFN13, SLC30A10, ZNF707, RNF19A, TATDN1, ASGR1, NR1H4, SORL1, CPSF1, HNF4A, A1CF, ODAD1, NID1, PPARGC1A, SLC43A3, GMPR, MRPS28, APOE, CHST9, SYCP2, SCRIB, CYP4A11,
CFHR1, ST6GAL1, ABCC8, TNIK, SLC13A5, USP51, FOXN4, XKR7, DNAH2, FOXA3, RAPGEF5, LRRC31, CA9, PRLHR, SOCS2P1, USH1C, CRYAA, LHFPL4, FAM110B, ASRGL1, TMEM145, DPYSL5, PLEKHG4B, SLC25A32, FTCD,
ACAA2, RECQL4, CACNA1G, MAPT, STAG3L5P, CYP4B1, TIGD5, RTP3, EBAG9, SCG3, COL4A1, UNC79, TERF1, TMEM65, PAQR4, MGAT3, GLYATL1P2, BHMT, CRYAB, FAM234B, MLXIPL, PLIN2, SOAT1, NRCAM, KRTAP3-3,
PPFIA4, ATP1A3, A1BG, PAG1, KCNK3, ZFTRAF1, LEAP2, ANKRD30BL, ADAMTS5, RBIS, RP3-403A15.5, EEF1D, KDM3A, PPP1R1A, HNF4G, VEGFA, MAGEH1, ADAMTS2, INSM2, SHARPIN, CDHR3, SLC5A8, ADAMTS12, NAPB
